Organism: Homo sapiens
Source: miEAA, GO Annotations indirect mature

microRNAs (39):
hsa-miR-548c-3p, hsa-miR-106a-3p, hsa-miR-556-5p, hsa-miR-20b-3p, hsa-miR-224-3p, hsa-miR-4714-3p, hsa-miR-6505-5p, hsa-miR-1-3p, hsa-miR-515-3p, hsa-miR-92a-3p, hsa-miR-27b-5p, hsa-miR-192-5p, hsa-miR-33b-3p, hsa-miR-5189-3p, hsa-miR-206, hsa-miR-4694-3p, hsa-miR-371b-3p, hsa-miR-613, hsa-miR-200a-3p, hsa-miR-1226-3p, hsa-miR-6793-3p, hsa-miR-450b-5p, hsa-miR-519e-3p, hsa-miR-3121-5p, hsa-miR-1183,
hsa-miR-98-5p, hsa-miR-3163, hsa-miR-410-3p, hsa-miR-3662, hsa-miR-5011-5p, hsa-miR-141-3p, hsa-miR-215-5p, hsa-miR-96-5p, hsa-miR-371a-3p, hsa-miR-16-5p, hsa-miR-522-3p, hsa-miR-4698, hsa-miR-193b-3p, hsa-miR-26b-5p

microRNA set: Rab-protein geranylgeranyltransferase complex (GO:0005968)
